# positive regulation of insulin receptor signaling pathway

Organism: Drosophila melanogaster
Source: Gene Ontology annotations
Aspect: biological process
Evidence codes: IDA direct assay; IGI genetic interaction; IMP mutant phenotype

Any process that increases the frequency, rate or extent of insulin receptor signaling.

Genes annotated directly (22):
- mTor (mechanistic Target of rapamycin): involved in, IMP PMID:17043309
- meep (meep): involved in, IDA PMID:32998936
- Mob4 (MOB kinase activator 4): involved in, IMP PMID:31167138
- rictor (rapamycin-insensitive companion of Tor): involved in, IMP PMID:17043309; IMP PMID:17183368; IMP PMID:17369395; IMP PMID:29514084
- mir-137 (mir-137 stem loop): involved in, IGI with InR PMID:38252824
- step (steppke): involved in, IMP PMID:17167488
- Cdc37 (Cell division cycle 37): involved in, IGI with InR PMID:30245208
- Lst8 (Lst8): involved in, IMP PMID:17043309
- CycG (Cyclin G): involved in, IMP PMID:26980713
- lin-28 (lin-28): involved in, IGI with InR PMID:26487778; IMP PMID:26487778; IGI with Fmr1 PMID:29212015
- Pp1-87B (Protein phosphatase 1 at 87B): involved in, IMP PMID:36730473
- Usp47 (Ubiquitin specific protease 47): involved in, IMP PMID:27552662
- mir-8 (mir-8 stem loop): involved in, IMP PMID:20005803
- lncRNA:Irar (Insulin receptor-associated lncRNA): involved in, IMP PMID:34923706
- ImpL2 (Ecdysone-inducible gene L2): involved in, IDA PMID:23591813
- DENR (Density regulated protein): involved in, IMP PMID:25043021
- Elp6 (Elongator complex protein 6): involved in, IMP PMID:22645656
- Lpin (Lipin): involved in, IMP PMID:26490996
- Mkrn1 (Makorin 1): involved in, IMP PMID:31009498
- Sin1 (SAPK-interacting protein 1): involved in, IMP PMID:17043309; IMP PMID:17369395
- melt (melted): involved in, IMP PMID:16054033
- Hsp83 (Heat shock protein 83): involved in, IGI with InR PMID:30245208

Identifier: GO:0046628
Synonyms: positive regulation of insulin receptor signalling pathway; up regulation of insulin receptor signaling pathway; up-regulation of insulin receptor signaling pathway; upregulation of insulin receptor signaling pathway
Parent terms: is a positive regulation of signal transduction; is a regulation of insulin receptor signaling pathway; is a positive regulation of cellular response to insulin stimulus
Regulates: positively regulates insulin receptor signaling pathway
